Set: DG(20:1n9/0:0/20:5n3)
Species: Homo sapiens
Database: Harmonizome dataset HMDB Metabolites of Enzymes
Link: http://www.hmdb.ca/metabolites/HMDB56231
Set type: metabolite
Association: protein-metabolite associations by manual literature curation
Measurement: association by literature curation

Genes (108):
AGK, AKAP13, ARAF, ARHGAP29, ARHGAP45, ARHGEF2, ARHGEF28, AWAT1, AWAT2, BRAF, CDC42BPA, CDC42BPB, CDC42BPG, CDIPT, CDS1, CDS2, CEL, CHPT1, CIT, DAGLA, DAGLB, DEF8, DGAT1, DGAT2, DGAT2L6,
DGKA, DGKB, DGKD, DGKE, DGKG, DGKH, DGKI, DGKK, DGKQ, GAL3ST1, GMIP, KSR1, KSR2, LIPC, LIPE, LIPF, LIPG, LPL, MOGAT1, MOGAT2, MOGAT3, MYO9B, PCYT1A, PGS1, PITPNM1,
PLCB1, PLCB2, PLCB3, PLCB4, PLCD1, PLCD3, PLCD4, PLCE1, PLCG1, PLCG2, PLCH1, PLCH2, PLCZ1, PLEKHM1, PLEKHM3, PLPP1, PLPP2, PLPP3, PNLIP, PNLIPRP1, PNLIPRP2, PNLIPRP3, PNPLA2, PNPLA3, PNPLA4,
PRKCA, PRKCB, PRKCD, PRKCE, PRKCG, PRKCH, PRKCI, PRKCQ, PRKCZ, PRKD1, PRKD2, PRKD3, RAF1, RAPGEF2, RASGRP1, RASGRP2, RASGRP4, RASSF1, ROCK1, ROCK2, SGMS1, SGMS2, SLC27A1, STAC3, TNS2,
TRPC3, TRPC6, TRPC7, UNC13A, UNC13B, UNC13C, VAV2, VAV3
